monoatomic ion homeostasis
Mus musculus, Gene Ontology annotations

Any process involved in the maintenance of an internal steady state of monoatomic ions within an organism or cell. Monatomic ions (also called simple ions) are ions consisting of exactly one atom.

Identifier: GO:0050801
Parent terms: is a chemical homeostasis
Child terms with annotated genes: intracellular monoatomic ion homeostasis (478); monoatomic cation homeostasis (556); monoatomic anion homeostasis (22)
Aspect: biological process
Further genes annotated only to more specific terms: 558
Evidence codes: IBA biological aspect of ancestor; IDA direct assay; IEA electronic annotation; IMP mutant phenotype; ISO sequence orthology; ISS sequence or structural similarity

Genes annotated directly (13):
- Cldn17 (claudin 17): acts upstream of or within, IMP PMID:35681477
- Crh (corticotropin releasing hormone): involved in, IEA
- Cyp11b2 (cytochrome P450, family 11, subfamily b, polypeptide 2): acts upstream of or within, IMP (occurs in plasma) PMID:16118390
- Dbndd2 (dysbindin domain containing 2): acts upstream of or within, IDA PMID:18096156
- Epb42 (erythrocyte membrane protein band 4.2): acts upstream of or within, IMP PMID:10359562
- Klhl3 (kelch-like 3): involved in, IMP PMID:23576762; ISS; IBA; IEA; 1 more
- Slc4a11 (solute carrier family 4, sodium bicarbonate transporter-like, member 11): involved in, IMP PMID:20185830; IBA; IEA
- Stk39 (serine/threonine kinase 39): acts upstream of or within, IMP PMID:21907141
- Umod (uromodulin): involved in, IMP PMID:15327412
- Wnk1 (WNK lysine deficient protein kinase 1): involved in, IBA
- Wnk2 (WNK lysine deficient protein kinase 2): involved in, IBA; ISO
- Wnk3 (WNK lysine deficient protein kinase 3): involved in, IBA; IEA; ISO
- Wnk4 (WNK lysine deficient protein kinase 4): involved in, IMP PMID:23576762; ISS; IBA; IEA; 1 more
